EAF1 (ELL associated factor 1)
Homo sapiens, RegNetwork

Targets (3):
- ELL (elongation factor for RNA polymerase II)
- ELL2 (elongation factor for RNA polymerase II 2)
- TFPT (TCF3 fusion partner)
